# PMC9314667-Table 1.xlsx-Regulons-IRF3 IRF3

Organism: Homo sapiens
Source: Enrichr library Rummagene transcription factors
Set type: gene sets mined from supplementary tables of open-access papers
Resource: https://rummagene.com/

Genes (156):
PRPSAP1, HDGFL3, STAT5B, CHMP4BP1, RBFOX2, DYSF, NUDT2, METTL5, HSBP1, PTPN1, DUSP14, ABHD14B, SNAPIN, DDRGK1, POLR2A, KPNA3, SPTLC2, KEAP1, DNAJB14, PRKD2, NF1, RTN4IP1, FLCN, ARHGAP18, TUBA4A,
SURF4, MRPL35, TTC1, NUP188, PHF5A, TAF6, CDC25A, NCK1, WDR33, RALGPS2, SNRNP70, CHPF2, WNK1, TRIM44, CTCF, OSTF1, MPRIP, MARK2, POGLUT3, CENPT, RAMP2, POM121B, SLC35D2, BAK1, SP100,
CIAO2A, SMARCC1, BLCAP, YY1AP1, UBAC2, MACROH2A1, ZNF267, CRTC3, C1GALT1, PAFAH1B3, SCAMP4, AMFR, NFAT5, SPACDR, WDR82, IRF2, ANKRD11, GOT2, KIF3B, ZC3H8, DEDD, ENTHD1, PSMG4, LZIC, GTF2F2,
RPP14, SLAIN2, PNPO, IQGAP1, TRAPPC6B, NOB1, BCL2L1, XIAP, CHMP4B, CNOT1, ELF4, CAB39, BCL2L13, TEX2, UPF2, EIF4G1, TXNRD1, TBC1D10A, UBE2E3, CLOCK, THY1, POM121, OPHN1, CRABP2, ZC3H18,
PNPLA8, DIAPH1, PATZ1, RCOR1, KDM4C, VPS36, FKBP10, POM121C, CFAP20, CUL4B, KATNA1, SLC39A10, MAPK1IP1L, MBNL2, KDELR2, SRR, DCAF10, BIRC8, PTPN2, PMM1, CIAPIN1, TUBG2, ATG5, DLX1, DGKH,
WWP1, OGFOD1, TBC1D23, NUP62, NSD3, CDS2, GRB2, CLCC1, FBXO17, AZIN1, CNTLN, DIS3L, ARNT, CXXC5, CEP250, EHMT1, GON4L, ZNF770, YWHAG, GABPB1, SNTB2, CLTC, YLPM1, SNRPD1, ARHGAP21,
MYO6, TBC1D2, KDM3B, CLTA, ACTL6A, ENAH

Study: PMC9314667
